Organism: Homo sapiens
Source: DisGeNET, curated associations
Class: Neoplastic Process

Associated genes (78):
- CDKN2A (cyclin dependent kinase inhibitor 2A): score 0.80; CTD, UNIPROT; 1 papers
- EGFR (epidermal growth factor receptor): score 0.60; CGI, CTD; 3 papers
- PTGS2 (prostaglandin-endoperoxide synthase 2): score 0.60; CTD; 3 papers
- TP53 (tumor protein p53): score 0.60; CTD; 2 papers
- WWOX (WW domain containing oxidoreductase): score 0.60; CGI, CTD; 0 papers
- DCC (DCC netrin 1 receptor): score 0.51; CGI, CTD; 0 papers
- LZTS1 (leucine zipper tumor suppressor 1): score 0.51; CGI, CTD; 0 papers
- ADH1B (alcohol dehydrogenase 1B (class I), beta polypeptide): score 0.50; CTD; 1 papers
- ALDH2 (aldehyde dehydrogenase 2 family member): score 0.50; CTD; 1 papers
- RNF6 (ring finger protein 6): score 0.50; CGI, CTD; 0 papers
- TGFBR2 (transforming growth factor beta receptor 2): score 0.50; CGI, CTD; 1 papers
- CASP8 (caspase 8): score 0.41; CTD; 2 papers
- CCND1 (cyclin D1): score 0.40; CTD; 1 papers
- BCL2 (BCL2 apoptosis regulator): score 0.40; CTD; 1 papers
- ERBB2 (erb-b2 receptor tyrosine kinase 2): score 0.40; CTD; 1 papers
- MIR21 (microRNA 21): score 0.40; CTD; 1 papers
- MIR145 (microRNA 145): score 0.37; CTD; 1 papers
- XIAP (X-linked inhibitor of apoptosis): score 0.36; CTD; 1 papers
- ABCB1 (ATP binding cassette subfamily B member 1): score 0.36; CTD; 1 papers
- RUNX3 (RUNX family transcription factor 3): score 0.35; CTD; 1 papers
- MET (MET proto-oncogene, receptor tyrosine kinase): score 0.35; CTD; 1 papers
- PRDX1 (peroxiredoxin 1): score 0.35; CTD; 1 papers
- LGALS3 (galectin 3): score 0.34; CTD; 1 papers
- KDR (kinase insert domain receptor): score 0.33; CTD; 1 papers
- MMP14 (matrix metallopeptidase 14): score 0.33; CTD; 1 papers
- SOX2 (SRY-box transcription factor 2): score 0.33; CGI; 0 papers
- PRDX2 (peroxiredoxin 2): score 0.33; CTD; 1 papers
- BAX (BCL2 associated X, apoptosis regulator): score 0.32; CTD; 1 papers
- SERPINB3 (serpin family B member 3): score 0.32; CTD; 1 papers
- SOD2 (superoxide dismutase 2): score 0.32; CTD; 2 papers
- XRCC3 (X-ray repair cross complementing 3): score 0.32; CTD; 1 papers
- MIR200C (microRNA 200c): score 0.32; CTD; 1 papers
- ABL1 (ABL proto-oncogene 1, non-receptor tyrosine kinase): score 0.31; CTD; 1 papers
- ACTB (actin beta): score 0.31; CTD; 1 papers
- ALOX15 (arachidonate 15-lipoxygenase): score 0.31; CTD; 1 papers
- CDH13 (cadherin 13): score 0.31; CTD; 1 papers
- SFN (stratifin): score 0.31; CTD; 1 papers
- CXCL2 (C-X-C motif chemokine ligand 2): score 0.31; CTD; 1 papers
- TPM1 (tropomyosin 1): score 0.31; CTD; 1 papers
- NR1I2 (nuclear receptor subfamily 1 group I member 2): score 0.31; CTD; 1 papers
- WIF1 (Wnt inhibitory factor 1): score 0.31; CTD; 1 papers
- MLH3 (mutL homolog 3): score 0.31; CTD; 1 papers
- MARCHF8 (membrane associated ring-CH-type finger 8): score 0.31; CTD; 1 papers
- MIR98 (microRNA 98): score 0.31; CTD; 1 papers
- ZNF667-AS1 (ZNF667 antisense RNA 1): score 0.31; CTD; 1 papers
- ADH7 (alcohol dehydrogenase 7 (class IV), mu or sigma polypeptide): score 0.30; CTD; 1 papers
- AQP3 (aquaporin 3 (Gill blood group)): score 0.30; CTD; 1 papers
- BCL2A1 (BCL2 related protein A1): score 0.30; CTD; 1 papers
- CCNH (cyclin H): score 0.30; CTD; 1 papers
- CRYAB (crystallin alpha B): score 0.30; CTD; 1 papers
- CSF3 (colony stimulating factor 3): score 0.30; CTD; 1 papers
- CYP19A1 (cytochrome P450 family 19 subfamily A member 1): score 0.30; CTD; 1 papers
- CYP26A1 (cytochrome P450 family 26 subfamily A member 1): score 0.30; CTD; 1 papers
- ENO1 (enolase 1): score 0.30; CTD; 1 papers
- GAPDH (glyceraldehyde-3-phosphate dehydrogenase): score 0.30; CTD; 1 papers
- GNG7 (G protein subunit gamma 7): score 0.30; CTD; 1 papers
- GRIK2 (glutamate ionotropic receptor kainate type subunit 2): score 0.30; CTD; 1 papers
- MAP3K3 (mitogen-activated protein kinase kinase kinase 3): score 0.30; CTD; 1 papers
- MT1G (metallothionein 1G): score 0.30; CTD; 1 papers
- NOS2 (nitric oxide synthase 2): score 0.30; CTD; 1 papers
- NOS3 (nitric oxide synthase 3): score 0.30; CTD; 1 papers
- PHB1 (prohibitin 1): score 0.30; CTD; 1 papers
- PTGS1 (prostaglandin-endoperoxide synthase 1): score 0.30; CTD; 1 papers
- SNAI2 (snail family transcriptional repressor 2): score 0.30; CTD; 1 papers
- SST (somatostatin): score 0.30; CTD; 1 papers
- TGM2 (transglutaminase 2): score 0.30; CTD; 1 papers
- TPM4 (tropomyosin 4): score 0.30; CTD; 1 papers
- TUFM (Tu translation elongation factor, mitochondrial): score 0.30; CTD; 1 papers
- UCHL1 (ubiquitin C-terminal hydrolase L1): score 0.30; CTD; 1 papers
- TNFRSF10A (TNF receptor superfamily member 10a): score 0.30; CTD; 1 papers
- AKAP13 (A-kinase anchoring protein 13): score 0.30; CTD; 1 papers
- BBC3 (BCL2 binding component 3): score 0.30; CTD; 1 papers
- GHRL (ghrelin and obestatin prepropeptide): score 0.30; CTD; 1 papers
- RPRM (reprimo, TP53 dependent G2 arrest mediator homolog): score 0.30; CTD; 1 papers
- SMYD2 (SET and MYND domain containing 2): score 0.30; CTD; 1 papers
- TRMT11 (tRNA methyltransferase 11): score 0.30; CTD; 1 papers
- MACIR (macrophage immunometabolism regulator): score 0.30; CTD; 1 papers
- SLC30A7 (solute carrier family 30 member 7): score 0.30; CTD; 1 papers

Disease: Esophageal Neoplasms
UMLS: C0014859
